Organism: Drosophila melanogaster
Source: Gene Ontology annotations
Aspect: molecular function
Evidence codes: IDA direct assay; IPI physical interaction

Genes annotated directly (5):
- eIF4E1: enables, IPI with eIF4G1 PMID:15804566; IPI with eIF4G1 PMID:9578457
- eIF4E7: enables, IPI with eIF4G1 PMID:15804566
- eIF4E3: enables, IPI with eIF4G1 PMID:15804566
- eIF4E4: enables, IPI with eIF4G1 PMID:15804566
- eIF4E5: enables, IPI with eIF4G1 PMID:15804566

Shown not to apply (3):
- eIF4E6: enables, IDA PMID:15804566
- eIF4EHP: enables, IDA PMID:15804566
- Pym (Partner of Y14 and Mago): enables, IPI with eIF4G1 PMID:24967911

GO term: eukaryotic initiation factor 4G binding
Binding to eukaryotic initiation factor 4G, a polypeptide factor involved in the initiation of ribosome-mediated translation.
Identifier: GO:0031370
Synonyms: eIF4G binding
Parent terms: is a translation initiation factor binding
